Organism: Mus musculus
Source: Enrichr library MGI Mammalian Phenotype Level 4 2024
Set type: genes associated with a phenotype
Resource: http://www.informatics.jax.org/

Genes (68):
Actn4, Adamts6, Atp11a, Baz1b, Bmpr2, Brd2, Capza2, Cc2d2a, Ccdc39, Cert1, Cfc1, Chtop, Cmip, Cog6, Col4a2, Crim1, Cxcr4, Dnaaf4, Dnah11, Dnm2, Fbln1, Fgf15, Fgfr2, Fgfrl1, H13,
Hectd1, Hey2, Hic2, Lrp2, Mapk7, Matr3, Megf8, MORC2, Mybphl, Nat8, Nkx2-5, Nos3, Odad2, Pax3, Pdgfrb, Pierce1, Plagl1, Psme4, Psph, Rala, Robo1, Rpgrip1l, Rxra, Sall4, Setd5,
Sh3pxd2a, Shroom3, Slc5a7, Slit2, Smad6, Smarca4, Ssr2, Sufu, Tbx5, Tcf7l2, Tent5c, Tgfbr3, Tll1, Traf6, Trappc10, Trip11, Tulp4, Xirp2

Set: Muscular Ventricular Septal Defect MP:0010420
